ABCC5 (Homo sapiens): relations recorded in curated interaction databases

ABCC5 interacts with AK2 (BioGRID) [PMID 21988832]; ARF6 (BioGRID) [PMID 34079125, 35844135]; ARL4C (BioGRID) [PMID 35844135]; C11orf52 (BioGRID) [PMID 34079125]; C3orf52 (BioGRID) [PMID 33961781]; CAV1 (BioGRID) [PMID 34079125]; CD81 (IntAct) [PMID 32900848]; CDC42 (BioGRID) [PMID 31871319]; CFTR (IntAct) [PMID 36012204]; CLGN (BioGRID) [PMID 33961781]; ESR1 (IntAct) [PMID 21182203]; H1-1 (IntAct/BioGRID) [PMID 30021884]; H1-5 (IntAct/BioGRID) [PMID 30021884]; HNF4A (BIND) [PMID 14988562]; KCNK3 (IntAct) [PMID 36012204]; KRAS (IntAct/BioGRID) [PMID 30194290, 34079125]; LAMP1 (BioGRID) [PMID 34079125]; LAMTOR1 (BioGRID) [PMID 34079125]; LGALS9 (BioGRID) [PMID 33961781]; LYN (BioGRID) [PMID 34079125]; MOV10 (BioGRID) [PMID 22658674]; NRAS (IntAct/BioGRID) [PMID 30194290, 30639242]; NUP58 (IntAct/BioGRID) [PMID 26496610]; NXF1 (BioGRID) [PMID 22658674]; PDE2A (BioGRID) [PMID 33087821].
ABCC5 interacts with RAB2A (BioGRID) [PMID 34079125]; RAB35 (BioGRID) [PMID 34079125]; RAC1 (BioGRID) [PMID 31871319]; RAC2 (BioGRID) [PMID 31871319]; RAC3 (BioGRID) [PMID 31871319]; RBP5 (BioGRID) [PMID 21988832]; RHOA (BioGRID) [PMID 31871319]; RHOB (BioGRID) [PMID 31871319, 34079125]; RHOC (BioGRID) [PMID 31871319]; RHOD (BioGRID) [PMID 31871319]; RHOF (BioGRID) [PMID 31871319]; RHOG (BioGRID) [PMID 31871319]; RHOH (BioGRID) [PMID 31871319]; RHOJ (BioGRID) [PMID 31871319]; RHOQ (BioGRID) [PMID 31871319]; RHOU (BioGRID) [PMID 31871319]; RXFP1 (BioGRID) [PMID 33961781]; SCN3B (IntAct/BioGRID) [PMID 28514442, 33961781]; SERPINA3 (BioGRID) [PMID 21988832]; SHMT2 (BioGRID) [PMID 22658674]; SLC30A2 (BioGRID) [PMID 33961781]; SMC2 (IntAct/BioGRID) [PMID 21988832]; TAF1 (BIND) [PMID 12808131]; TIAM1 (IntAct) [PMID 35914814]; TMEM17 (IntAct/BioGRID) [PMID 26638075].
ABCC5 interacts with TRDN (IntAct/BioGRID) [PMID 28514442, 33961781].